# Cercopithecine betaherpesvirus 5 membrane protein US12 (gene: US12)

Organism: Homo sapiens
Source: Enrichr library Virus-Host PPI P-HIPSTer 2020
Set type: human proteins that interact, or are predicted to interact, with a virus or viral protein
Resource: http://phipster.org/

Genes (12):
ATM, GRB2, SFN, SRC, STAT1, STAT3, YWHAB, YWHAE, YWHAG, YWHAH, YWHAQ, YWHAZ
